Organism: Homo sapiens
Source: Harmonizome dataset GDSC Cell Line Gene Expression Profiles
Set type: cell line
Association: gene-cell line associations by differential expression of gene across cell lines
Measurement: gene expression by microarray

High expression (307):
BCL2L2, HTR4, RWDD1, ZFHX2, RBM23, TSPYL4, ACIN1, NGDN, TSPYL1, MACF1, RALGAPA1, KLK12, BMP8A, PABPN1, NSG2, STAB2, ST18, ING1, NPTX1, TPD52, FAAH, SELENOW, PRMT5, GPBP1L1, NDUFS5,
MBIP, PSMB5, LZTS3, KPNA5, TRIM9, TPH1, SCN3A, SCMH1, CBFA2T2, SFTPB, RFC1, ARHGAP5, ATP6V0B, UNC13B, ARL15, PSMA6, SERGEF, CTPS1, NR1D2, SIX1, SCN2A, AACS, SPAG11B, POMGNT1, PCSK1,
GCH1, NFYC, ASCL1, TMEM80, SPATA6, ZMPSTE24, ETS2, NPPA, EPM2AIP1, CERS4, PPIE, FAM13A, HTR3A, MYCBP, FOXJ3, PRKCH, SCGN, RRAGC, MYCL, ELOVL2, KIR2DL1, KCNB2, CAP1, KLK11, CMPK1,
TRIT1, MRS2, MNAT1, CA10, RANBP3, ABLIM2, SCIN, MYH6, SLCO4C1, RIMS2, SZT2, CACNA1A, SF3A3, CAMK2B, GPR6, TMX1, KIR2DL2, OR51E2, PIK3R3, ZFP69B, NASP, TMEM59, NR0B2, CNTNAP2, EIF2B3,
H2AZ2, ESPL1, KIAA0586, HSBP1, CD164, SRP54, PDE8B, CDCA8, SETD5, MRTFB, ADCYAP1, PABPC4, GORASP1, GRIK1, CGA, DNALI1, CKMT2, GOLM1, SIX6, CSTF3, MPC1, KIAA1661, HSD17B6, CHAD, PRORP,
USP18, NUP210, RLF, PLPP3, INPP5B, AKR1A1, GUCY1B2, HEY2, CLDN5, UTP11, IPO13, SREK1, LPGAT1, TRIM36, TRAPPC9, RAB3B, NELL1, BPIFA1, RYR2, RANBP2, HIF3A, RNF11, LPIN1, TIMELESS, SACM1L,
ARMC1, USP1, STIL, CALCA, CCSER2, NAAA, SMARCC1, PAM, PTP4A3, BAALC, CCNE2, CRISP3, RIBC2, SCAMP1, IL5RA, CHRNA9, BAZ2B, LRRC42, SV2B, MRPS15, HOXD12, CDK5RAP2, MYLIP, SNCAIP, BICDL1,
ERI3, GADD45G, MTF1, KLHL41, SMS, LRRC8B, WSB2, PEX5L, CDKN2C, INPP5J, EPHX3, SNIP1, PROM1, NKX2-1, HCFC2, CPB1, ATP2B2, KCNC4, PLEKHJ1, MGAT4C, NEB, ATP8A2, EXTL3, LOC157562, DHRS7,
AVIL, PRKDC, IMPA1, RGS17, PRKAA2, HMGB3, KIAA0485, PRUNE2, CCR8, FRMPD1, PPP1R14B, FAF1, PBX3, HLTF, CD302, ANKRD6, TFCP2L1, DHX32, MT3, RAD54L, ABHD5, RMST, NUBPL, SYT13, CEACAM5,
ZDHHC13, KLHL18, OXCT2, DYNLT1, ENPP4, VPS13A, RET, PLS1, ITGB1BP2, DBH, SYT1, CHD7, ADGRB3, DDX11, CDC50B, GMDS, NOL4, MYH7B, HMGB3P1, USP24, CDH18, FAR2, CIDEB, MYO1D, SNHG14,
KCNA1, CDC7, RPRM, C8G, TSN, RIPPLY3, DDC, PPM1H, GNL2, KCNH7, PPT1, GNA14, HOXB5, STXBP5L, RIC8B, STYK1, CC2D1A, DYNC1LI1, PCDHA2, ABCD3, PTPRN2, FANCC, DEXI, CDK5RAP1, BMP8B,
NRN1, TMX4, ZNF3, HPN, PLA2G6, DHX30, ANKRD36B, BRD8, MLXIP, SPIDR, POU4F1, MNS1, YBX1, PLXNA2, RAB33B, PHF2, PELI2, KIR2DL3, FN3K, LHX2, KCND2, NPC1L1, GUCY2F, CALCRL, CADPS2,
DIRAS2, HDAC2, MTUS2, ATF7IP, MTSS1, TOE1, GLRA3

Low expression (179):
CEP104, LRRC47, YBX3, REST, PRDX6, NUDT2, LGALS1, WRAP73, DFFB, ASH1L, KPNA4, GAR1, RAB8B, METTL13, HIF1AN, THG1L, NRG2, RPL13, PLPBP, NOP10, VPS33B, SPRY2, RPS27L, NFE2L3, A2M,
ZNF217, GAST, ELSPBP1, RGS10, JRKL, ANXA1, MRPL3, MED6, PPARD, COPS2, BNIP2, TRAF3, ORAI3, RPS12, FEZ2, RAP2B, PLSCR3, FBXO31, HEMK1, SLC25A37, LUM, SRI, NTS, TNFRSF10B, ADCY7,
FBLN1, NDUFAF1, CSTF2T, MFGE8, RGS19, RALGPS2, HLA-DMA, CWF19L1, RABEPK, ADH5, TARS2, SLC30A4, IMPG2, KIN, RGS9, NMT1, POMP, TMED3, PCDHB8, MTR, MDFI, RIPK2, CYBRD1, KARS1, RPS17,
UBE2G1, AVEN, PAX2, GATA3, SPG21, PLD1, EPHA2, LEFTY2, TRMT112, DYSF, DECR1, PRRC2C, LMTK1, KDELR3, ZNF593, DUSP14, ZCWPW1, CNOT1, COLEC10, COL6A2, HMGA2, ATP1B4, JCHAIN, CD81, EMCN,
EFNA4, GTPBP4, TCEA2, COL11A2, RELB, SCRN1, TNFRSF4, POLR2C, ICAM3, CD99, WRN, GTF2E2, KCNJ4, EVI2B, SLC19A1, IL4R, BLVRB, TEX13A, OGFOD1, NXN, GALNS, AP3S2, ADPGK, GAA, ANXA5,
AP3S1, ZNF286A, OR7E24, TNK1, ARPC2, MYH15, SCO2, RPUSD2, SPAM1, SEC23A, MPI, PIEZO1, SMNDC1, FLNA, HOXC5, MAN2B2, TGFBR2, EDC3, MATN1, FOXF2, CINP, EPHB4, STYXL1, ATXN3, AMFR,
FHL3, GIP, GABBR1, RHBDF2, CRYZ, PSG4, PAGE1, IKZF5, GKN1, FGF4, AEN, SMAD3, RNASE4, PLA2G1B, CDR2L, FMO3, ABRAXAS2, HABP4, HAPLN1, TLR3, GLUD1, GLI2, SHLD2, KCND1, TNFSF9,
SNAP23, ANXA2P2, CCL2, CRLF1

Gene set: NCI-H2029
disease: carcinoma; small cell lung cancer (lung primary) (Cell Line Ontology, CLO_0008040)
